Organism: Drosophila melanogaster
Source: Gene Ontology annotations
Aspect: biological process
Evidence codes: IMP mutant phenotype; ISS sequence or structural similarity; NAS non-traceable author statement; TAS traceable author statement

Genes annotated directly (8):
- eve (even skipped): involved in, TAS PMID:10611687; TAS PMID:15382142
- ftz (fushi tarazu): involved in, TAS PMID:10611687; TAS PMID:11105896; TAS PMID:15382142
- run (runt): involved in, TAS PMID:15382142
- hry (hairy): involved in, TAS PMID:10611687; TAS PMID:15382142
- lilli (lilliputian): involved in, IMP PMID:11171404
- odd (odd skipped): involved in, IMP PMID:7750646
- prd (paired): involved in, TAS PMID:15382142; NAS PMID:2877746
- sob (sister of odd and bowl): involved in, ISS PMID:8878683

GO term: periodic partitioning by pair rule gene
Allocation of cells to parasegments in the embryo, through the action of overlapping series of pair rule gene activities.
Identifier: GO:0007366
Parent terms: is a periodic partitioning; is a anterior/posterior pattern specification
